Gene set: GOBP_NEGATIVE_REGULATION_OF_TELOMERE_CAPPING
Species: Mus musculus
Database: MSigDB 2026.2.Mm, GO biological process
Description: negative regulation of telomere capping
Exact source: GO:1904354

Members (7):
Nbn, Ercc4, Smg6, Atm, Ercc1, Rad50, Terf2
